Organism: Mus musculus
Source: miEAA, GO Annotations indirect mature

microRNAs (39):
mmu-miR-105, mmu-miR-1192, mmu-miR-150-5p, mmu-miR-15a-5p, mmu-miR-17-5p, mmu-miR-181a-5p, mmu-miR-19b-3p, mmu-miR-301b-3p, mmu-miR-3065-5p, mmu-miR-3087-3p, mmu-miR-30e-5p, mmu-miR-3110-5p, mmu-miR-324-3p, mmu-miR-340-5p, mmu-miR-3474, mmu-miR-34b-5p, mmu-miR-362-5p, mmu-miR-369-3p, mmu-miR-374b-5p, mmu-miR-381-3p, mmu-miR-425-5p, mmu-miR-466d-5p, mmu-miR-466h-5p, mmu-miR-466i-5p, mmu-miR-466j,
mmu-miR-466k, mmu-miR-466l-5p, mmu-miR-466m-5p, mmu-miR-466n-5p, mmu-miR-467f, mmu-miR-495-3p, mmu-miR-5125, mmu-miR-5127, mmu-miR-539-3p, mmu-miR-592-5p, mmu-miR-599, mmu-miR-669m-3p, mmu-miR-669m-5p, mmu-miR-669n

microRNA set: positive regulation of urine volume (GO:0035810)
